Organism: Homo sapiens
Source: Rat Genome Database disease ontology annotations
Evidence codes: IAGP association of genotype and phenotype

Genes annotated directly (1):
- ADK: IAGP from ClinVar; IAGP from OMIM; IAGP from ClinVar PMID:25741868; 1 more

Disease: hypermethioninemia due to adenosine kinase deficiency
A hypermethioninemia characterized by autosomal recessive inheritance of developmental delay, early-onset seizures, mild dysmorphic features, and characteristic biochemical anomalies, including persistent hypermethioninemia that has material basis in homozygous mutation in the ADK gene on chromosome 10q22.
Identifier: DOID:0111038
Synonyms: ADENOSINE KINASE DEFICIENCY; ADK hypermethioninemia; ADK-related condition; autosomal recessive mental retardation 8; hypermethioninemia encephalopathy due to adenosine kinase deficiency; hypermethioninemia encephalopathy due to ADK deficiency
Parent terms: is a hypermethioninemia; is a intellectual disability; is a visual epilepsy; is a Developmental Disabilities
